Organism: Homo sapiens
Source: miEAA, NPInter mature

microRNAs (2):
hsa-miR-615-3p, hsa-miR-760

microRNA set: CLPP
